# ligand-activated sequence-specific dna binding rna polymerase ii transcription factor activity

Organism: Homo sapiens
Source: Harmonizome dataset GO Molecular Function Annotations
Set type: molecular function
Association: gene-molecular function associations from curated gene annotations
Measurement: association by literature curation

Combining with a signal and transmitting the signal to the transcriptional machinery by interacting selectively and non-covalently with a specific DNA sequence in order to modulate transcription by RNA polymerase II. (Gene Ontology, GO_0004879)

Genes (48):
- STAT3 (signal transducer and activator of transcription 3)
- NR1I3 (nuclear receptor subfamily 1 group I member 3)
- RARB (retinoic acid receptor beta)
- NR1H2 (nuclear receptor subfamily 1 group H member 2)
- NR2E3 (nuclear receptor subfamily 2 group E member 3)
- ESR1 (estrogen receptor 1)
- GLMP (glycosylated lysosomal membrane protein)
- NR5A1 (nuclear receptor subfamily 5 group A member 1)
- NR1D2 (nuclear receptor subfamily 1 group D member 2)
- NR1H4 (nuclear receptor subfamily 1 group H member 4)
- THRA (thyroid hormone receptor alpha)
- RARG (retinoic acid receptor gamma)
- HNF4A (hepatocyte nuclear factor 4 alpha)
- AHR (aryl hydrocarbon receptor)
- RXRB (retinoid X receptor beta)
- ESR2 (estrogen receptor 2)
- NR0B1 (nuclear receptor subfamily 0 group B member 1)
- PTGER3 (prostaglandin E receptor 3)
- RORC (RAR related orphan receptor C)
- THRB (thyroid hormone receptor beta)
- NR4A1 (nuclear receptor subfamily 4 group A member 1)
- NR2F1 (nuclear receptor subfamily 2 group F member 1)
- NR4A3 (nuclear receptor subfamily 4 group A member 3)
- RXRG (retinoid X receptor gamma)
- PPARD (peroxisome proliferator activated receptor delta)
- ESRRG (estrogen related receptor gamma)
- VDR (vitamin D receptor)
- RXRA (retinoid X receptor alpha)
- RARA (retinoic acid receptor alpha)
- RORA (RAR related orphan receptor A)
- PGR (progesterone receptor)
- NR2F2 (nuclear receptor subfamily 2 group F member 2)
- NR4A2 (nuclear receptor subfamily 4 group A member 2)
- NR1D1 (nuclear receptor subfamily 1 group D member 1)
- AR (androgen receptor)
- ESRRA (estrogen related receptor alpha)
- GPER1 (G protein-coupled estrogen receptor 1)
- ESRRB (estrogen related receptor beta)
- NR1I2 (nuclear receptor subfamily 1 group I member 2)
- NR2F6 (nuclear receptor subfamily 2 group F member 6)
- NR6A1 (nuclear receptor subfamily 6 group A member 1)
- NR1H3 (nuclear receptor subfamily 1 group H member 3)
- NR5A2 (nuclear receptor subfamily 5 group A member 2)
- PPARG (peroxisome proliferator activated receptor gamma)
- BRD8 (bromodomain containing 8)
- NKX3-1 (NK3 homeobox 1)
- PPARA (peroxisome proliferator activated receptor alpha)
- HNF4G (hepatocyte nuclear factor 4 gamma)

Link: http://amigo.geneontology.org/amigo/term/GO:0004879
